Phenotype: abnormal renal sodium reabsorption
Species: Mus musculus
Database: Mouse Genome Informatics, Mammalian Phenotype annotations of single-gene genotypes
Description: any anomaly in the process by which sodium ions are transported out of the renal tubules back into the bloodstream
Identifier: MP:0010109
Synonyms: abnormal kidney sodium reabsorption; abnormal renal sodium ion reabsorption
Parent terms: is a abnormal renal reabsorption; is a abnormal renal sodium ion transport; is a abnormal sodium ion homeostasis

Genes whose perturbation gives this phenotype (4):
- Nppa (natriuretic peptide type A): Nppa<tm1Unc>/Nppa<tm1Unc> PMID:9458926
- Nr3c2 (nuclear receptor subfamily 3, group C, member 2): Nr3c2<tm1Gsc>/Nr3c2<tm1Gsc> PMID:9689096
- Cldn2 (claudin 2): Cldn2<tm1Muto>/Cldn2<tm1Muto> PMID:20385797; Cldn2<tm1Lex>/Y PMID:27214555
- Cyp4a10 (cytochrome P450, family 4, subfamily a, polypeptide 10): Cyp4a10<tm1Jhc>/Cyp4a10<tm1Jhc> PMID:16691295
